Organism: Mus musculus
Source: PathWhiz, Enrichment Map gene sets
Note: members projected from human orthologs

Genes (40):
Cacna2d2, Kcnh2, Kcnj11, Kcnj4, Kcnq1, Kcnj5, Cacna1c, Atp2a2, Prkaca, Ryr2, Cacna1h, Slc8a1, Kcne2, Atp1b1, Atp1a2, Hcn4, Atp1a1, Kcnj2, Prkar1a, Kcnj3, Chrm2, Adrb1, Sntb1, Cacnb1, Tpm2,
Atp1b3, Kcne1, Kcna5, Atp1b2, Snta1, Abcc9, Abcc8, Kcnk1, Kcnj8, Dlg1, Atp1a3, Scn5a, Sntb2, Kcnd3, Cacna1g

Pathway: Metipranolol Action Pathway
Identifier: PW000644
